# P8.p hermaphrodite(WBbt:0008133)

Organism: Caenorhabditis elegans
Source: WormEnrichr library Anatomic Associations WormBase 2018
Set type: genes associated with an anatomical structure

Genes (62):
sur-5 acds-10 unc-62 dab-1 eps-8 let-23 lin-35 let-502 let-418 sop-3 cki-2 eor-1 sel-2 sem-4 atg-4.1 dpy-22 apr-1 cki-1 daf-12 let-60 nhr-25 lin-31 ddb-1 pry-1 lin-36
lin-53 trr-1 sel-8 bar-1 alx-1 set-16 set-2 lin-25 ceh-20 alg-1 wdr-5.1 set-1 vav-1 smp-1 plx-1 let-765 eor-2 evl-20 gon-14 lin-12 mir-84 vrk-1 puf-8 sel-1 osm-11
ect-2 sem-5 chw-1 egl-17 lin-39 mab-5 smo-1 lip-1 sur-2 lag-2 ref-2 egl-18
